GO term: His-Purkinje system cell differentiation
Species: Bos taurus
Database: Gene Ontology annotations
Description: The process in which a relatively unspecialized cell acquires the specialized structural and/or functional features of a cell of the His-Purkinje system. These cells form the fibers regulate cardiac muscle contraction in the ventricles.
Identifier: GO:0060932
Parent terms: is a cardiac muscle cell differentiation; part of His-Purkinje system development
Child terms with annotated genes: atrioventricular bundle cell differentiation (1)
Aspect: biological process
Evidence codes: IEA electronic annotation

Genes annotated directly (1):
- IRX3 (iroquois homeobox 3): involved in, IEA
